14997935-Table1
Homo sapiens, Harmonizome dataset GeneSigDB Published Gene Signatures

Study: PMID:14997935
Link: http://genesigdb.org/genesigdb/signaturedetail.jsp?signatureId=14997935-Table1
Set type: PubMedID
Association: gene-PubMedID associations by PubMedID of publication reporting gene signature
Measurement: association by data aggregation

Genes (26):
ABCC8, ANK3, BAX, CDHR1, CHGB, DGCR6L, EEIG1, GPR3, GRM5, HCN2, INA, KCNAB1, KCNQ2, L1CAM, MBOAT7, MSX2, MYH7, MYT1L, OLFM1, PSD, RGS7, RIMS2, SH3GL3, SNAP91, SNCB,
TUBB4A
